GO term: cytoophidium
Species: Saccharomyces cerevisiae S288C
Database: Gene Ontology annotations
Description: A filamentous, membrane-less subcellular structure composed primarily of polymerized metabolic enzymes, most notably cytidine triphosphate synthase (CTPS). Cytoophidia are evolutionarily conserved structures found across archaea, bacteria, and eukaryotes.
Identifier: GO:0097268
Parent terms: is a supramolecular fiber
Aspect: cellular component
Evidence codes: IBA biological aspect of ancestor; IDA direct assay; IEA electronic annotation

Genes annotated directly (6):
- PRS5 (ribose phosphate diphosphokinase subunit PRS5): is active in, IDA PMID:39836171
- GLT1 (glutamate synthase (NADH)): is active in, IDA PMID:39836171
- ASN1 (asparagine synthase (glutamine-hydrolyzing) 1): is active in, IDA PMID:39836171
- URA7 (CTP synthase URA7): is active in, IDA PMID:39836171; IBA | located in, IDA PMID:20713603; IEA
- URA8 (CTP synthase URA8): is active in, IBA | located in, IDA PMID:20713603; IEA
- BNA5 (kynureninase): is active in, IDA PMID:39836171
